GO term: positive regulation of connective tissue replacement
Species: Macaca mulatta
Database: Gene Ontology annotations
Description: Any process that activates or increases the frequency, rate or extent of connective tissue replacement.
Identifier: GO:1905205
Synonyms: up regulation of connective tissue replacement; up-regulation of connective tissue replacement; upregulation of connective tissue replacement
Parent terms: is a positive regulation of tissue remodeling; is a regulation of connective tissue replacement
Regulates: positively regulates connective tissue replacement
Aspect: biological process
Evidence codes: IEA electronic annotation

Genes annotated directly (1):
- ROCK1 (Rho associated coiled-coil containing protein kinase 1): involved in, IEA
